Organism: Homo sapiens
Source: miEAA, GO Annotations indirect mature

microRNAs (16):
- hsa-miR-1289
- hsa-miR-3198
- hsa-miR-335-5p
- hsa-miR-4271
- hsa-miR-4294
- hsa-miR-4309
- hsa-miR-4654
- hsa-miR-4655-5p
- hsa-miR-4725-3p
- hsa-miR-4747-5p
- hsa-miR-516b-5p
- hsa-miR-5196-5p
- hsa-miR-5702
- hsa-miR-589-3p
- hsa-miR-625-5p
- hsa-miR-6780b-5p

microRNA set: alkenylglycerophosphoethanolamine hydrolase activity (GO:0047409)
